short rib-polydactyly syndrome, Majewski type
Homo sapiens, GenCC gene-disease validity submissions

Identifier: MONDO:0019662

Genes (2):
- DYNC2H1 (dynein cytoplasmic 2 heavy chain 1): supportive (autosomal recessive, Orphanet) PMID:21211617 PMID:22499340
- NEK1 (NIMA related kinase 1): supportive (autosomal recessive, Orphanet) PMID:21211617 PMID:22499340
